# Phthalaldehyde

Organism: Homo sapiens
Source: Probes & Drugs

Targets (6):
- KMT2A (lysine methyltransferase 2A): biochemical pActivity 4.45
- BLM (BLM RecQ like helicase): biochemical pActivity 4.35
- LMNA (lamin A/C): biochemical pActivity 4.75
- THRB (thyroid hormone receptor beta): biochemical pActivity 4.38
- TDP1 (tyrosyl-DNA phosphodiesterase 1): biochemical pActivity 4.4
- FFP: biochemical pActivity 4.95
